# Simpson-Golabi-Behmel syndrome

Organism: Homo sapiens
Source: GenCC gene-disease validity submissions

Genes (1):
- GPC3 (glypican 3): definitive (x-linked, ClinGen) PMID:10402475 PMID:10814714; supportive (x-linked, Orphanet) PMID:10814714 PMID:20301398

Identifier: MONDO:0010731
